Organism: Mus musculus
Source: RegNetwork

Targets (466):
Atp11a, Msi2, Map4, Dynlt2b, Plcxd3, Tmem9b, Hycc2, Pik3c2a, AI597479, Pacrg, Egr2, Pja2, Hmgn2, Fzd5, Rmdn3, Ryk, 2310022A10Rik, Id3, Trappc6b, Ro60, Ppp2r1b, Osgepl1, Cdc42, Phka1, Kcnh1,
Pkdcc, Epc2, Myzap, Slc4a4, Gdf5, Ruvbl2, Cyrib, Yeats4, Dusp22, D5Ertd579e, Barhl1, Flrt1, Prr13, Grm5, Ism1, L1cam, Rere, Pcdhgc4, Dapk2, Nsd3, Arf6, Ubqln2, Prrg1, Casz1, Dnaja4,
Mmgt1, Ank3, Zfp423, Tmem117, Myt1, Brpf3, Gpc4, U2surp, Myog, Itga8, Nsmaf, H3f3b, Slc9a5, Robo2, Cemip2, Ric1, Smad5, Cd53, Neto2, Cnga4, Prss35, Marchf9, Ube2d1, Pcdhga7, Dsg1b,
Marf1, Ublcp1, Trib1, Ccn3, Taf11, Rbbp5, Ccin, Ccdc178, E330013P04Rik, Septin3, Myot, Zfp207, Fem1b, Skor1, Ippk, Ctc1, Arl6ip1, Ints13, Nup153, Apool, Kyat3, Smad4, Trpm3, Pcdhgb5, Tank,
Itsn1, AW554918, Slc13a1, Chgb, Kctd12, Hnrnpu, Prlr, Pcdhgc3, Pcdhgb8, Ankfy1, Ect2, Ap2m1, Adam22, Kdm2a, Pcdhga12, Ier2, Pcdhgb6, Fut8, Mapk8, Nfrkb, Ube2b, Amigo2, Snap23, As3mt, Tub,
Fosb, Nap1l5, Usp33, Cxadr, Creb1, Tmod2, Taf6, Gga1, Pcdhga8, Hilpda, Phlpp1, Dgka, Dach2, Pcdhga6, Cast, Hbs1l, Usp3, Sdc4, St8sia1, Dnaja1, Ptx3, Arhgap21, Abca4, Atf2, Dr1,
Nfib, Qrfp, Mmadhc, Gch1, Adam10, Samd8, Ccdc117, Eya4, Cmpk1, Wtip, Bud13, Cnksr2, Pcdhga3, Adamts14, Clip3, Sh3rf2, Lzic, Rasa2, Ppp2r5c, Smarcd1, Med13l, Slamf6, Onecut2, Il1rn, Ehmt2,
Lsm11, Acsm2, Opcml, Nr4a1, Ino80d, Kctd7, Ube2d3, Tceal9, Wrnip1, Rfx6, Supt16, Ca2, Dpysl5, Hnrnph3, Rbm18, Kat6a, Jag1, Pcnx1, Slitrk5, Ak1, Bbx, Ypel1, Pcdhgb2, Plpp3, Sec24a,
Pax9, Lgr5, Acsbg1, Fndc5, Memo1, Sub1, Cebpg, Cntn1, Ralbp1, Atp1b3, Zfp53, Prelid1, Aldh1a1, Lats2, Ccdc71, Fshr, Smg1, Col7a1, Casc3, Mast3, Yipf7, Maf1, Plet1, Fndc3a, Pcdhgb4,
Ikbkg, Pramel17, Stx5a, Ahsa1, Slc43a1, Rtl3, Col13a1, Rtp1, Dusp16, Npas4, Nufip2, Mbnl3, Ubqln1, Plekhh2, Pde1c, Gnaq, Pcdhgb7, Pcdhga10, Ctsk, Phip, Gtpbp2, Dcaf7, Ttc3, Qki, Ndufa8,
6820408C15Rik, Cckbr, Mbnl1, Itm2b, Hebp1, Sh3kbp1, Tnks2, Mkln1, Tceanc, Dlat, Tcf7l2, Hnrnpk, Mbnl2, Necap1, Pacsin2, Rad23b, Btg1, Cystm1, Scamp1, Zdhhc20, Itga3, Nol4l, Hoxa5, Zbtb39, Arl6,
Zfp365, Tra2b, Psen1, Pcdhga11, Ddit3, Cct3, Hnrnpc, Macroh2a2, Pip5k1b, Il11, Kif23, Taco1, Wtap, Ncoa6, Xpo1, Scn3b, Pcdhgc5, Snx22, Pdcl, Elp6, Thap11, Eif5b, Dennd3, Ank2, Tial1,
Nectin2, Camta1, Dennd4a, Tmem65, Stat5b, Eif3f, Nlrp4f, Zfhx4, Emc6, Pcdhgb1, Siah2, Sh3glb1, Grp, Jmy, Sppl3, Ing2, Rab10, Api5, Asph, Zbtb34, Cdkn1a, Cpne6, Pten, Ube2n, Ankrd33b,
Ttc24, Fbxo9, Papola, Chp2, Azin1, Reln, Zcchc2, Syngr1, Hes5, Pcdhga1, Baz2a, Larp4, Cenpe, Bcorl1, Cntn2, Gtsf1, Dennd5b, Irx2, Macroh2a1, Pcdhga9, Rbm27, Nit1, Cds2, Prim2, Wasf1,
Nrk, Rock2, Gsk3b, Otub2, Cxcr4, Elovl5, Nectin3, Prelid3b, Lin52, Kbtbd8, Spaar, Kcnj12, Ireb2, Kpna6, Atp5pb, Dio1, Trabd2b, Zfp174, Ccdc92b, Ap3b2, Pdgfra, Dhx9, Dctn5, Rab8b, Cpne8,
Gal3st3, Krt28, Acsl4, Sema4f, Piezo2, Zbtb14, Pcdhga4, Gpn1, Csnk1g1, Sar1a, Trim9, Tie1, Kdm3a, Hnf1b, Sertad2, Slmap, Efnb3, Aloxe3, Plekha1, Ct55, Glra2, Ggnbp2, Adgrf1, Pgm3, Pcdhga2,
Gabrb2, Fryl, Masp1, Tecta, Map1b, Htra1, Cggbp1, Prpf4b, Rrp9, Trappc3, Slc4a8, E330018D03Rik, Rps6ka6, Kdm7a, Fosl2, Dnm1, Nipa1, Slc12a5, Myt1l, Smarcad1, Cspp1, Snx16, Sptbn1, Mospd1, Camsap3,
Inpp4b, Atl2, Hoxd10, Mon2, Lyset, Rnf38, Slc35b2, Fank1, Zfp407, Fam204a, Enah, Cacnb2, Cyp2s1, Khdrbs3, Dpysl2, Tcerg1, Amotl2, Scn9a, Notum, Smpdl3a, Cybb, Nfs1, Tia1, Tox3, Eif3a,
Tnfrsf21, Rtel1, Hjv, Gga3, Cda, Ddx3x, Rnd3, Meaf6, Pcdhga5, Zzef1, Dcaf10, Wnt9a, Wls, Asxl2, Vps35, Ubn2

Regulator: mmu-miR-224-5p
